Transcription factor: ZNF83 (zinc finger protein 83)
Species: Homo sapiens
Database: ChEA3, GTEx co-expression library
Content: the 300 genes whose expression follows the factor's most closely across GTEx samples

Co-expressed genes (300):
POGZ, TTC14, PNISR, DMTF1, ARMCX4, ZNF135, LUC7L, CCNL2, DDX17, SLC25A27, ZRANB2, AHSA2P, RBM5, EOLA2-DT, ZNF767P, ZNF471, ZNF638, TIA1, ARGLU1, SRSF5, ZNF514, STX16, PRPF3, KAT2A, MRNIP,
KLF3-AS1, LENG8, SUPT7L, THOC1, INTS3, ZNF512, NKTR, NPHP3, ZNF37BP, ZMAT1, MSANTD2, CLK1, ANKS3, PAXBP1, CEP290, ZNF875, WBP1, KHDC4, GFOD3P, PSMA3-AS1, RBM6, ZNF528, ZNF248, GATAD1, WDR27,
SRSF1, EXD3, MZF1, ZNF559, ING5, ZNF334, ZNF251, INTU, WDR6, GSTM2, PLXNA3, DTX3, TTLL3, ABCD4, LUC7L3, RBM39, ZNF226, MAN2C1, CPSF6, SNRNP70, CEP95, ZNF841, ATN1, TRIM52, EOLA1-DT,
RING1, PCED1A, WDR19, SH2B1, CREBZF, ZNF793, AMT, ZNF76, ZBED8, ZNF177, MALAT1, HNRNPH3, DPH7, PHC1, PAN2, NINL, ZNF780B, MPHOSPH8, TDRP, NTN5, METTL3, ZSCAN26, SNAP29, SENP6, CDK9,
RSRP1, TNRC6A, PNN, SAFB2, ZNF133, ZNF140, GOLGA8A, LINC01089, CPLANE1, CROCCP3, NME3, EFHC1, CIRBP, TTC28-AS1, SRRM1, PI4KB, RABL2B, TMEM8B, ZNF493, HNRNPDL, RIC3, LZTR1, CELF6, RRP7BP, NSUN5P1,
CDRT4, OSGEP, EPM2AIP1, TSC1, ZBED5, ZNF577, POLI, TUBGCP6, PHF2, MELTF-AS1, RBM25, TOMM22, ZNF540, HSF4, NUMA1, PRPF39, BBS1, POFUT2, TRA2A, SMAP1, TARDBP, ZNF692, OGT, LTBP3, HNRNPA3,
GPRASP1, ZNF320, INTS11, BLTP1, CCDC66, RXRB, DDX28, PRORP, CDK5RAP3, ZNF182, KLHDC1, EBF4, ANKRD10, RAD51-AS1, OFD1, FUBP1, ARMCX2, SETD5, CAPRIN2, MTA1, TAF1C, ZNF783, PSME3, ZNF280D, LINC02102,
SUN1, ZSCAN18, GABPB2, RHOT2, KMT2A, TBCK, U2SURP, ZNF862, CLK2, CHD3, POP4, AGO3, COG7, KCNQ1OT1, SRSF11, DDX39B, KRABD4, CCDC57, CCDC191, NFATC4, CCNT2, PLCG1, WDR73, NPDC1, NEIL1,
NSD3, ZNF518A, CDAN1, RABL2A, THUMPD3-AS1, ZNF606, ZNF436-AS1, AGAP6, E2F5, EZH1, CHD6, SPEF2, ANAPC4, ZBTB4, CD27-AS1, ZNF211, ERCC3, ALG13, WDR59, CEP44, RTEL1, ODF2L, PSMA5, ZFP14, MTERF4,
MRPS16, WDR33, TSC2, SH3BP5-AS1, DMAP1, SRRM2, AFG3L1P, SENP7, PABPN1, ZNF529, RBM10, TBCD, TPCN1, HEMK1, TRMT10C, MRPL44, CPSF7, ZNF10, ATXN2, ZNF506, LSM12, FAM193B, ZNF662, CLPP, SMARCC2,
ZNF418, PGAM5, N4BP2L2, PSMB2, UNK, TCTN2, TRPC1, MTERF2, IFT140, QTRT1, TRMT10B, PCGF3, ZNF781, IDUA, ZNF732, THBS3, PPOX, GPN1, USP20, MRPL37, ZNF439, RUSF1, DDX56, L3MBTL1, SMPD4,
TMEM50B, ZNF354B, RAD52, NUMBL, RNPC3, ZDHHC17, EMC8, IFT172, DHRS7B, OGA, MATCAP1, APBB3, MYO15B, HCCS, ZNF160, COL16A1, ZNF558, BBS9, MAD2L1BP, GOLGA8B, ZSCAN30, IMP4, HDAC6, PSMB7, DIP2A
